Organism: Rattus norvegicus
Source: Rat Genome Database disease ontology annotations
Evidence codes: ISO sequence orthology; ISS sequence or structural similarity

Genes annotated directly (1):
- Eef1a2 (eukaryotic translation elongation factor 1 alpha 2): ISO from OMIM; ISO from ClinVar PMID:18414213; ISS from MouseDO

Disease: autosomal dominant intellectual developmental disorder 38
An autosomal dominant intellectual developmental disorder that has material basis in an autosomal dominant mutation of the EEF1A2 gene on chromosome 20q13.33.
Identifier: DOID:0070068
Synonyms: autosomal dominant mental retardation 38; autosomal dominant non-syndromic intellectual disability 38; INTELLECTUAL DISABILITY, AUTOSOMAL DOMINANT 38; MRD38; PRELDS; psychomotor retardation, epilepsy, and language disability syndrome
Parent terms: is a autosomal dominant intellectual developmental disorder
